Disease: Colorectal Carcinoma
Species: Homo sapiens
Database: DisGeNET, curated associations
UMLS: C0009402
Class: Neoplastic Process

Associated genes (702):
APC, MLH1, MSH2, NRAS, BRAF, BUB1, CTNNB1, DCC, SMAD3, SMAD4, MMP2, PIK3CA, TCF7L2, TP53, CHEK2, FGFR3, KLF5, EP300, AKT1, MSH6, IGFBP3, KDR, KRAS, ABCB1, POLD1,
POLE, RET, STK11, NAMPT, SLCO1B3, BUB1B, EYA4, SYNE1, ABCA1, EVL, LGR6, IL6ST, PRKD1, DACT1, TCERG1L, ABCB5, BMP4, CDH1, HAPLN1, GUCY1A2, SMAD7, MCC, MT-CO1, MT-CO2, MUTYH,
PMS2, PPARG, PRKCE, PTPRD, TGFB1, AXIN2, GREM1, MLH3, SH3TC1, CD109, RNF182, ARID1A, GNAS, CCND2, DLC1, RHPN2, FEN1, LPAR1, LRP1, SLCO2A1, POLD3, TET2, HHIP, VTI1A, LAMC1,
PDGFRL, CUBN, TMEM238L, PARP1, ALDH2, CCND1, BCL2, CALR, CASP8, CHD1, CYP1A2, CYP1B1, NQO1, DPYD, TYMP, EGFR, ERCC2, ESR2, FN1, GSTM1, GUCY2C, IGF2, CXCL8, FADS1, SMAD2,
SMAD9, MMP1, ABCC1, MT-CYB, MTHFR, MT-ND4L, MYC, NME1, ODC1, PTEN, PTGS2, SFRP1, SFRP2, SPARC, SRC, AURKA, TGFBR1, TGFBR2, TLR2, TLR4, TNF, TYMS, XRCC1, TFPI2, LGR5,
TNFSF10, PROM1, DCLK1, FADS2, ABCG2, YAP1, WIF1, SATB2, LEF1, KRT20, RNF43, FBXW7, ZMIZ1, NXN, BOC, MTDH, FLCN, ADH1B, BIRC5, MTRR, NTHL1, TGM2, TIAM1, ATG5, WNK1,
BMP2, CSF2, EPHA1, TNFSF13, ZEB2, RRM2, SOD2, CDO1, CSE1L, FPGS, IDH1, MPO, PRKCB, GGH, EXO1, KL, AKAP12, ING4, TLR9, AKR1B10, MIR106B, MIR26B, DHFR, MMP11, SLC19A1,
TK1, WRN, ABCC3, KLF2, STRAP, ACKR3, KMT2C, GALNT12, MIR93, BMPR1A, ABCC2, EPHA3, FAT1, FOLH1, GAPDH, MKI67, NR4A2, PPP2R1B, PRKCZ, RPS6KB1, SELENOP, TFRC, ZNF217, TP63, AKAP9,
AMACR, CHD5, SESN2, ATAD1, GATA5, MIR130B, MIR1271, ARNT, CFTR, CPE, CYP2A6, BRINP1, DPEP1, EPHB6, ACSL4, EFEMP1, IFNA1, LIFR, PER1, SFRP4, SRSF6, TCF3, TCN2, UMPS, IRS4,
EIF3H, SELENBP1, RASAL2, RASSF2, ABCB6, PTPRU, TENM1, APC2, POSTN, CAPN10, TPX2, PYCARD, XAF1, RTN4, PDGFD, TNS4, PRIMA1, LAMA1, ABCA4, ACACA, BMP6, CAD, CD9, CTNND2, CUX1,
SLC29A1, EPHA7, ERCC6, GATA4, GPX4, GSTM3, GTF2B, NME2, P2RX7, SERPINB5, PRPS1, PTPRS, SCG5, TBX1, FZD4, ABCC5, TRIM28, ABCC4, MCRS1, GPNMB, NTNG1, MTHFD1L, NUSAP1, ACSL5, ASAP3,
SLC12A5, SOX17, CENPH, ZKSCAN3, CACUL1, ADAMTS15, VWA2, ADORA1, APOB, ATP7B, FOXL2, RUNX1T1, COL3A1, CTBP1, DDIT3, DPYSL2, EIF4G1, F5, FBLN2, FBN2, GHRHR, GLI3, GRIN2A, BRF1, HDC,
HK3, HRH1, IFNA2, TNFRSF9, LIG3, LRP2, CD46, NR3C2, NF1, NFATC1, SLC11A2, NRCAM, PCSK2, ABCB4, PKHD1, PRSS1, RARB, RASGRF2, RHEB, SFRP5, SKIC2, TXNRD1, UNG, UQCRC2, KDM6A,
ST8SIA4, ANP32A, CDC14A, ADAM19, LDB1, FOXH1, NEURL1, NCR1, QKI, DHRS2, SF3A1, CD226, CHL1, PTPRT, CD93, ACIN1, ZNF292, GSE1, VPS13A, ABCB10, LY96, SETBP1, TTLL3, SDF4, TRPM7,
ODAM, CD248, ADAMTSL3, GNB4, OBSCN, CABLES1, OTOP2, DMKN, PPP1R14A, CSMD3, UHRF2, LRRC3B, ADAMTS18, ABCA3, ADARB2, ADCY8, ADORA3, ABCD2, AMPD1, ANK2, ABCC6, ATP6V1E1, ZFP36L2, CACNB1, CACNB2,
CAPN6, CBFA2T3, CDH5, CDH7, CNTN1, COL4A6, COL7A1, CTSH, DEFA4, DLG3, DMD, DNAH8, DNASE1L3, DPAGT1, EDA, ETFDH, ETV1, FANCG, FCN1, FCN2, FHL3, FLNC, GABPB1, GABRA6, GALNS,
NPBWR2, GRID1, GRID2, GRIK3, GRM1, H1-4, H1-5, HOXC9, HOXD1, HOXD9, HTR5A, KLHL27, ISLR, KCNA10, KCND3, LAMB3, LIG1, LMO7, MAF, MAP1B, MAP2, MYO1B, NDUFA1, NELL1, NID1,
NODAL, OSBP, OVGP1, PEG3, PGM1, PKNOX1, PMM2, PPOX, PRG2, PROS1, PSMA2, PSMC5, PTPRN2, ABCD3, ABCD4, PZP, RAB5C, RALGDS, RBP3, RCN1, ABCE1, RPL6, SCNN1B, SCNN1G, SLC1A7,
SMTN, SLCO1A2, SNRPB2, SORL1, SPTBN2, CDKL5, SULT2B1, ABCC8, TCOF1, ICAM5, TUBB2A, WNT8B, ZNF43, MKRN3, ZNF155, ZNF232, DNALI1, PAX8, STAM, MLF2, RBM10, GFI1B, H2BC14, OR1E2, HAT1,
DCHS1, ABCB11, MCM3AP, KALRN, ARHGEF1, SLC33A1, ZMYM4, KCNB2, NDST3, AKAP6, MYOT, ABCG1, PPM1F, ZNF432, ACAP1, CLSTN3, STARD8, JAKMIP2, PAN2, P2RY14, PQBP1, CALCOCO2, EFS, BCAS2, TFG,
ABCA10, ABCA9, ABCA8, CORO2B, ZNHIT1, UNC13B, ARFGEF1, AKAP3, GNB5, ALDH1L1, DSTN, ADAM29, TP53TG1, TFEC, PPM1E, CNKSR2, DIP2C, KDM2A, SNRNP200, MCF2L2, NCDN, LPIN1, CAMSAP2, AGTPBP1, KCNH4,
ABCA6, ABCA5, CBX5, PIK3R5, RAB38, NPAP1, EML2, FBXL2, ZZZ3, RPAP1, EDRF1, ABCA12, CABYR, SACS, CNPPD1, SIGLEC7, SDCBP2, CPAMD8, SALL3, PCDH11X, SNX8, ANAPC4, PDZRN4, DONSON, NT5C,
SHANK1, TBX22, AMDHD2, TNNI3K, ZDHHC2, ELOA2, PAIP2, WAC, WNT16, CINP, PEX5L, ERGIC3, GPR87, TSPEAR, SETD4, ETAA1, CCDC93, ZNHIT6, PHIP, ARHGEF10L, PANK4, VRTN, TMEM140, SLC22A15, DNAH3,
ZDHHC7, MFN1, INTS13, CCAR1, SCN3B, HR, KCNQ5, FSTL5, PAK6, MFF, RNPEPL1, CORO1B, JPH3, DSCAML1, LRRC47, NLGN4X, ZNF624, ZNF471, RELCH, VPS18, HIVEP3, TSKS, EXOC4, DUSP21, DMRTA1,
CLSTN2, LRRC4, NCAPG, MS4A5, CHST8, GMCL2, CDH22, ARAP3, PLPPR2, BCL11B, SLC26A10P, BOLL, CYREN, GDAP1L1, ZSCAN5A, RIC3, PARP8, ZNF385D, MMRN2, ZNF442, CSRNP3, CEBPA-DT, SLC66A2, PREX2, BPIFB2,
TRAF3IP3, ZSCAN16, PBX4, SLC44A4, LAS1L, FBXO30, TOMM40L, TMEM164, HPS3, LZTS2, CCDC62, PIGO, LMNB2, IGSF21, CCNB3, FAM110B, ZNF804A, MYLK3, DSEL, OLFM2, SFXN1, ERI2, SLC22A9, OMA1, C8orf34,
CSNK1A1L, SPACA7, B4GALNT2, CYB5D2, NLRP8, KDF1, CPO, EVC2, ZNF572, FRMPD2, SYT9, PHETA1, ZNF480, ZNF560, ZNF569, ABCC13, PUS10, CATSPERT, WDR49, CNTN4, JAKMIP1, ABCA13, IQUB, ERICH1, ZNF540,
LONRF2, UGT3A2, HTR3C, VSTM4, SPAG17, AMZ2P1, SPNS3, PDILT, AMER2, GJD4, FERD3L, ITPRID1, TTLL10, STK32C, ACTL9, ATP11C, KRT73, CD300E, KRTAP10-8, RASL11A, CCDC9B, CFAP77, C12orf76, AMTN, ZBTB8B,
MIR1273C, LINC00673
